Organism: Gallus gallus
Source: Gene Ontology annotations
Aspect: biological process
Evidence codes: IBA biological aspect of ancestor; IEA electronic annotation

Genes annotated directly (1):
- PNPO (pyridoxamine 5'-phosphate oxidase): involved in, IBA; IEA

Further genes annotated to more specific terms (1):
- PDXK (pyridoxal (pyridoxine, vitamin B6) kinase)

GO term: pyridoxal 5'-phosphate biosynthetic process
The chemical reactions and pathways resulting in the formation of pyridoxal phosphate, pyridoxal phosphorylated at the hydroxymethyl group of C-5, the active form of vitamin B6.
Identifier: GO:0042823
Synonyms: active vitamin B6 biosynthesis; active vitamin B6 biosynthetic process; pyridoxal phosphate anabolism; pyridoxal phosphate biosynthesis; pyridoxal phosphate formation; pyridoxal phosphate synthesis
Parent terms: is a vitamin B6 biosynthetic process; is a pyridoxal 5'-phosphate metabolic process; is a aldehyde biosynthetic process; is a organophosphate biosynthetic process
Child terms with annotated genes: pyridoxal 5'-phosphate salvage (1)
